Organism: Homo sapiens
Source: Enrichr library DisGeNET
Set type: genes associated with a disease
Resource: https://www.disgenet.org

Genes (10):
AQP1 CD14 CFTR IL33 MX1 PKHD1 REG1A SCT SLC4A2 TLR3

Gene list: Choledochal Cyst
